Organism: Mus musculus
Source: miEAA, GO Annotations indirect mature

microRNAs (237):
mmu-let-7b-5p, mmu-let-7d-5p, mmu-miR-101a-3p, mmu-miR-101b-3p, mmu-miR-105, mmu-miR-106a-5p, mmu-miR-10a-5p, mmu-miR-10b-5p, mmu-miR-1187, mmu-miR-1192, mmu-miR-1195, mmu-miR-1198-5p, mmu-miR-1199-5p, mmu-miR-122-5p, mmu-miR-124-3p, mmu-miR-125a-5p, mmu-miR-125b-5p, mmu-miR-126a-3p, mmu-miR-126a-5p, mmu-miR-129-1-3p, mmu-miR-129-2-3p, mmu-miR-129-5p, mmu-miR-1306-5p, mmu-miR-135a-5p, mmu-miR-136-5p,
mmu-miR-144-3p, mmu-miR-149-5p, mmu-miR-150-5p, mmu-miR-153-3p, mmu-miR-15a-5p, mmu-miR-16-5p, mmu-miR-17-5p, mmu-miR-181a-5p, mmu-miR-185-5p, mmu-miR-186-5p, mmu-miR-1894-5p, mmu-miR-1896, mmu-miR-18a-5p, mmu-miR-18b-5p, mmu-miR-1903, mmu-miR-190a-5p, mmu-miR-1912-3p, mmu-miR-1927, mmu-miR-1930-5p, mmu-miR-194-5p, mmu-miR-1946a, mmu-miR-1946b, mmu-miR-1955-3p, mmu-miR-195a-5p, mmu-miR-1971,
mmu-miR-1981-5p, mmu-miR-19a-3p, mmu-miR-19b-3p, mmu-miR-1a-3p, mmu-miR-1b-5p, mmu-miR-200b-3p, mmu-miR-202-5p, mmu-miR-204-5p, mmu-miR-205-5p, mmu-miR-206-3p, mmu-miR-207, mmu-miR-20a-5p, mmu-miR-210-3p, mmu-miR-211-5p, mmu-miR-216a-5p, mmu-miR-216b-5p, mmu-miR-218-5p, mmu-miR-21a-3p, mmu-miR-22-3p, mmu-miR-223-3p, mmu-miR-24-3p, mmu-miR-26a-5p, mmu-miR-290a-5p, mmu-miR-291a-3p, mmu-miR-292a-5p,
mmu-miR-294-3p, mmu-miR-295-3p, mmu-miR-296-5p, mmu-miR-297a-5p, mmu-miR-297b-3p, mmu-miR-297b-5p, mmu-miR-297c-5p, mmu-miR-298-5p, mmu-miR-299a-3p, mmu-miR-29a-3p, mmu-miR-29b-3p, mmu-miR-29c-3p, mmu-miR-301b-3p, mmu-miR-302a-3p, mmu-miR-302b-3p, mmu-miR-302d-3p, mmu-miR-3064-5p, mmu-miR-3065-5p, mmu-miR-3069-5p, mmu-miR-3082-3p, mmu-miR-3082-5p, mmu-miR-3085-3p, mmu-miR-3087-3p, mmu-miR-3089-5p, mmu-miR-3090-3p,
mmu-miR-3092-3p, mmu-miR-3099-3p, mmu-miR-30a-5p, mmu-miR-30d-5p, mmu-miR-30e-5p, mmu-miR-31-5p, mmu-miR-3100-3p, mmu-miR-3109-3p, mmu-miR-3110-5p, mmu-miR-323-5p, mmu-miR-324-3p, mmu-miR-328-3p, mmu-miR-329-3p, mmu-miR-331-3p, mmu-miR-338-3p, mmu-miR-339-5p, mmu-miR-340-5p, mmu-miR-342-3p, mmu-miR-343, mmu-miR-344d-3p, mmu-miR-344e-3p, mmu-miR-344f-5p, mmu-miR-3470a, mmu-miR-3470b, mmu-miR-3473a,
mmu-miR-3473c, mmu-miR-3475-3p, mmu-miR-34a-5p, mmu-miR-34b-5p, mmu-miR-34c-5p, mmu-miR-351-5p, mmu-miR-362-3p, mmu-miR-362-5p, mmu-miR-363-5p, mmu-miR-369-3p, mmu-miR-374b-5p, mmu-miR-377-3p, mmu-miR-380-5p, mmu-miR-381-3p, mmu-miR-3966, mmu-miR-3970, mmu-miR-410-3p, mmu-miR-411-5p, mmu-miR-425-5p, mmu-miR-431-5p, mmu-miR-449a-5p, mmu-miR-449b, mmu-miR-449c-5p, mmu-miR-451a, mmu-miR-452-5p,
mmu-miR-466a-3p, mmu-miR-466a-5p, mmu-miR-466b-3p, mmu-miR-466c-3p, mmu-miR-466d-3p, mmu-miR-466d-5p, mmu-miR-466e-3p, mmu-miR-466e-5p, mmu-miR-466f-3p, mmu-miR-466h-3p, mmu-miR-466h-5p, mmu-miR-466i-3p, mmu-miR-466i-5p, mmu-miR-466j, mmu-miR-466k, mmu-miR-466l-5p, mmu-miR-466m-3p, mmu-miR-466m-5p, mmu-miR-466n-5p, mmu-miR-466o-3p, mmu-miR-466p-3p, mmu-miR-466p-5p, mmu-miR-466q, mmu-miR-467b-5p, mmu-miR-467f,
mmu-miR-467g, mmu-miR-488-3p, mmu-miR-490-5p, mmu-miR-494-3p, mmu-miR-495-3p, mmu-miR-503-5p, mmu-miR-505-5p, mmu-miR-509-5p, mmu-miR-5101, mmu-miR-511-3p, mmu-miR-5114, mmu-miR-5119, mmu-miR-5125, mmu-miR-5127, mmu-miR-5133, mmu-miR-5134-5p, mmu-miR-5135, mmu-miR-539-5p, mmu-miR-541-5p, mmu-miR-542-3p, mmu-miR-543-3p, mmu-miR-546, mmu-miR-653-5p, mmu-miR-664-3p, mmu-miR-665-3p,
mmu-miR-667-3p, mmu-miR-669a-3-3p, mmu-miR-669a-3p, mmu-miR-669b-5p, mmu-miR-669c-3p, mmu-miR-669e-5p, mmu-miR-669h-5p, mmu-miR-669m-5p, mmu-miR-669o-3p, mmu-miR-672-3p, mmu-miR-677-5p, mmu-miR-690, mmu-miR-693-5p, mmu-miR-694, mmu-miR-696, mmu-miR-702-3p, mmu-miR-706, mmu-miR-709, mmu-miR-712-5p, mmu-miR-741-3p, mmu-miR-743a-3p, mmu-miR-743b-3p, mmu-miR-758-3p, mmu-miR-759, mmu-miR-760-5p,
mmu-miR-770-3p, mmu-miR-7a-1-3p, mmu-miR-7a-2-3p, mmu-miR-7b-5p, mmu-miR-804, mmu-miR-874-3p, mmu-miR-876-5p, mmu-miR-877-5p, mmu-miR-878-5p, mmu-miR-881-3p, mmu-miR-882, mmu-miR-9-5p

microRNA set: synaptic vesicle (GO:0008021)
